GO term: anion binding
Species: Xenopus laevis
Database: Gene Ontology annotations
Description: Binding to an anion, a charged atom or group of atoms with a net negative charge.
Identifier: GO:0043168
Parent terms: is a ion binding
Child terms with annotated genes: inositol hexakisphosphate binding (1); phosphatidylserine binding (1); ATP binding (1435); GTP binding (442); phosphatidylinositol-3,4,5-trisphosphate binding (4); FMN binding (12); phosphatidylinositol-5-phosphate binding (2); AMP binding (4); GDP binding (9); pyridoxal phosphate binding (56); cAMP binding (3); cGMP binding (3); thiamine pyrophosphate binding (6); phosphopantetheine binding (1); carboxylic acid binding (59); dGTP binding (1); phosphatidylinositol binding (93); glutathione binding (1); ADP binding (3); flavin adenine dinucleotide binding (62); fructose-6-phosphate binding (1); phosphatidylinositol-4-phosphate binding (9); phosphatidic acid binding (4); NADP+ binding (1); NAD+ binding (19); inositol 1,4,5 trisphosphate binding (2); coenzyme A binding (1); acyl-CoA binding (9); phosphatidylglycerol binding (4); ceramide 1-phosphate binding (1); phosphatidylinositol bisphosphate binding (14)
Aspect: molecular function
Further genes annotated only to more specific terms: 2213
Evidence codes: IEA electronic annotation

Genes annotated directly: enables, IEA (5):
- adap1.L (ArfGAP with dual PH domains 1 L homeolog)
- adap1l.L (ArfGAP with dual PH domains 1 like L homeolog)
- adap2.S (ArfGAP with dual PH domains 2 S homeolog)
- adap2.L (ArfGAP with dual PH domains 2 L homeolog)
- adap1.S (ArfGAP with dual PH domains 1 S homeolog)
